Organism: Mus musculus
Source: TFLink, small-scale evidence

Targets (1):
- Ighg2b (immunoglobulin heavy constant gamma 2B): inferred by curator [TRRUST]; PMID 29087512, 16099047, 11544313

Transcription factor: Hcls1 (hematopoietic cell specific Lyn substrate 1)
